Organism: Homo sapiens
Source: Harmonizome dataset GO Cellular Component Annotations 2015
Set type: cellular component

Genes (10):
BBS1, BBS4, BBS2, LZTFL1, BBIP1, TTC8, BBS5, ARL6, BBS7, BBS9

Set: bbsome
A protein complex that associates with the primary cilium and is involved in cilium biogenesis; consists of seven conserved proteins: BBS1, BBS2, BBS4, BBS5, BBS7, BBS8 and BBS9. (Gene Ontology, GO_0034464)
Link: http://amigo.geneontology.org/amigo/term/GO:0034464
